STMN2 (Homo sapiens): relations recorded in MSigDB transcription factor motif sets

STMN2 has its expression controlled by ATP12A; BACH2; CUX1; FOXO4; HNF4A; JUN; LEF1; LMO2; MAFG; MAZ; MYOD1; NFE2; NFE2L1; NHLH1; NR2F2; PAX2; PAX4; PITX2; POU1F1; POU2F1; POU3F2; REPIN1; REST; SP1; STAT4.
STMN2 has its expression controlled by TCF3; VSX1.